GO term: mucosal immune response
Species: Mus musculus
Database: Gene Ontology annotations
Description: An immune response taking place in mucosal tissues, including those of the intestinal tract, nasal and upper respiratory tract, and genital tract.
Identifier: GO:0002385
Parent terms: is a organ or tissue specific immune response
Child terms with annotated genes: innate immune response in mucosa (37); antigen sampling in mucosal-associated lymphoid tissue (1); immunoglobulin transcytosis in epithelial cells mediated by polymeric immunoglobulin receptor (2); mucosal tolerance induction (3)
Aspect: biological process
Evidence codes: IDA direct assay; IMP mutant phenotype

Genes annotated directly (8):
- Cd160 (CD160 antigen): involved in, IDA PMID:22801499
- Epg5 (ectopic P-granules 5 autophagy tethering factor): acts upstream of or within, IMP PMID:26764600
- Ffar2 (free fatty acid receptor 2): involved in, IMP PMID:23665276
- Ffar3 (free fatty acid receptor 3): involved in, IMP PMID:23665276
- Ifnl2 (interferon lambda 2): involved in, IDA (occurs in intestinal epithelium) PMID:21518880
- Ifnlr1 (interferon lambda receptor 1): involved in, IMP (occurs in intestinal epithelium) PMID:21518880
- Igha (immunoglobulin heavy constant alpha): acts upstream of or within, IDA PMID:14988498
- Otud7b (OTU domain containing 7B): involved in, IMP PMID:23334419

Further genes annotated to more specific terms (43):
- H2bc22 (H2B clustered histone 22)
- Defb40 (defensin beta 40)
- Bpifb1 (BPI fold containing family B, member 1)
- Ear6 (eosinophil-associated, ribonuclease A family, member 6)
- Rab17 (RAB17, member RAS oncogene family)
- Defb10 (defensin beta 10)
- Camp (cathelicidin antimicrobial peptide)
- Zbtb46 (zinc finger and BTB domain containing 46)
- Il4 (interleukin 4)
- Ear14 (eosinophil-associated, ribonuclease A family, member 14)
- Cldn2 (claudin 2)
- Defb2 (defensin beta 2)
- Apoa4 (apolipoprotein A-IV)
- Defb38 (defensin beta 38)
- Ear2 (eosinophil-associated, ribonuclease A family, member 2)
- Ear4 (eosinophil-associated, ribonuclease A family, member 4)
- Ltf (lactotransferrin)
- Ear10 (eosinophil-associated, ribonuclease A family, member 10)
- Pla2g1b (phospholipase A2, group IB, pancreas)
- H2bc27 (H2B clustered histone 27)
- H2bc9 (H2B clustered histone 9)
- H2bc18 (H2B clustered histone 18)
- Defb9 (defensin beta 9)
- Defb1 (defensin beta 1)
- Rorc (RAR-related orphan receptor gamma)
- Gp2 (glycoprotein 2 zymogen granule membrane)
- Fau (FAU ubiquitin like and ribosomal protein S30 fusion)
- Ear1 (eosinophil-associated, ribonuclease A family, member 1)
- Pigr (polymeric immunoglobulin receptor)
- H2bc26 (H2B clustered histone 26)
- Defb39 (defensin beta 39)
- H2bc21 (H2B clustered histone 21)
- Prdm16 (PR domain containing 16)
- Defb11 (defensin beta 11)
- Ear3 (eosinophil-associated, ribonuclease A family, member 3)
- Defb37 (defensin beta 37)
- Sftpd (surfactant associated protein D)
- H2bc3 (H2B clustered histone 3)
- H2bc12 (H2B clustered histone 12)
- Nod2 (nucleotide-binding oligomerization domain containing 2)
- H2bc14 (H2B clustered histone 14)
- Rnase2b (ribonuclease, RNase A family, 2B (liver, eosinophil-derived neurotoxin))
- Rpl39 (ribosomal protein L39)
